Organism: Dictyostelium discoideum
Source: Gene Ontology annotations
Aspect: molecular function
Evidence codes: IBA biological aspect of ancestor

Genes annotated directly (2):
- DDB_G0274965 (CHR group protein): enables, IBA
- DG1080 (CHR group protein): enables, IBA

GO term: ATP-dependent DNA/DNA annealing activity
An ATP-dependent activity that facilitates the formation of a complementary double-stranded DNA molecule.
Identifier: GO:0036310
Synonyms: nucleoside-triphosphatase activity involved in DNA annealing
Parent terms: is a ATP-dependent activity, acting on DNA; is a DNA/DNA annealing activity
